# nitric oxide storage

Organism: Homo sapiens
Source: Gene Ontology annotations
Aspect: biological process
Evidence codes: NAS non-traceable author statement

The accumulation and maintenance in cells or tissues of nitric oxide (NO). Nitric oxide is stored in the form of dinitrosyl-iron complexes, which are stabilized, and possibly sequestered, by binding to glutathione S-transferase proteins.

Genes annotated directly (1):
- GSTP1 (glutathione S-transferase pi 1): involved in, NAS PMID:12871931

Identifier: GO:0035732
Synonyms: NO storage
Parent terms: is a localization; part of intracellular nitric oxide homeostasis
